Organism: Homo sapiens
Source: Harmonizome dataset HMDB Metabolites of Enzymes
Set type: metabolite
Association: protein-metabolite associations by manual literature curation
Measurement: association by literature curation

Genes (34):
PNLIPRP1, CD36, PLB1, APOA1, APOE, MTTP, LIPG, SLC27A1, DGAT1, DGAT2, CPT1A, PNLIPRP2, MOGAT1, MOGAT3, CES1, CETP, PNPLA4, CPT2, MOGAT2, CPT1B, CEL, APOC3, MGLL, LIPF, PNPLA3,
P4HB, APOA5, LIPC, APOB, PNLIP, APOA4, LIPE, LPL, LIPA

Gene list: TG(18:3(9Z,12Z,15Z)/18:0/20:4(8Z,11Z,14Z,17Z))
Link: http://www.hmdb.ca/metabolites/HMDB55171
